Organism: Dictyostelium discoideum
Source: Gene Ontology annotations
Aspect: biological process
Evidence codes: IEA electronic annotation

Genes annotated directly (1):
- DDB_G0269874 (hypothetical protein): involved in, IEA

GO term: actin cortical patch localization
Any process in which actin cortical patches are transported to, or maintained in, a specific location. An actin cortical patch is a discrete actin-containing structure found just beneath the plasma membrane in fungal cells.
Identifier: GO:0051666
Synonyms: actin cortical patch localisation; establishment and maintenance of actin cortical patch localization
Parent terms: is a cellular localization
